Phenotype: skeletal muscle tissue development
Species: Danio rerio
Database: ZFIN single-gene phenotypes, by affected structure or process
Description: The developmental sequence of events leading to the formation of adult skeletal muscle tissue. The main events are: the fusion of myoblasts to form myotubes that increase in size by further fusion to them of myoblasts, the formation of myofibrils within their cytoplasm and the establishment of functional neuromuscular junctions with motor neurons. At this stage they can be regarded as mature muscle fibers.
Identifier: GO:0007519
Parent terms: is a striated muscle tissue development; part of skeletal muscle organ development
Child terms with annotated genes: branchiomeric skeletal muscle development (6); skeletal muscle cell differentiation (4); skeletal muscle fiber development (41)
Aspect: biological process

Genes whose perturbation gives this phenotype (24):
- col22a1 (collagen, type XXII, alpha 1): (decreased process quality) AB/TU + MO2-col22a1 ZDB-PUB-131119-10
- ctcf (CCCTC-binding factor (zinc finger protein)): (disrupted) WT + MO4-ctcf ZDB-PUB-110207-26; (disrupted) WT + MO3-ctcf ZDB-PUB-110207-26
- cxcr4a (C-X-C motif chemokine receptor 4a): (disrupted) gz5Tg/+ + MO2-cxcr4a ZDB-PUB-070523-28
- dmd (dystrophin): (disrupted) WT + MO7-dmd ZDB-PUB-150529-2
- gli2a (GLI family zinc finger 2a): (process quality) WT + MO2-gli2a ZDB-PUB-110429-22
- hmgcra (3-hydroxy-3-methylglutaryl-CoA reductase a): (disrupted) WT + MO1-hmgcra + MO2-hmgcra ZDB-PUB-071118-40
- hspg2 (heparan sulfate proteoglycan 2): (disrupted) WT + MO2-hspg2 ZDB-PUB-080429-1; (disrupted) WT + MO3-hspg2 ZDB-PUB-080429-1
- inpp5ka (inositol polyphosphate-5-phosphatase Ka): (disrupted) AB + MO2-inpp5ka ZDB-PUB-170214-14
- itga7 (integrin subunit alpha 7): (decreased process quality) AB/TU + MO1-itga7 ZDB-PUB-131119-10
- lama2 (laminin subunit alpha 2): (decreased process quality) AB/TU + MO1-lama2 ZDB-PUB-131119-10
- lrpprc (leucine-rich pentatricopeptide repeat containing): (process quality) lrpprc<mn0235Gt/mn0235Gt> ZDB-PUB-221122-17
- msc (musculin (activated B-cell factor-1)): (disrupted) WT + MO2-msc ZDB-PUB-110316-30
- myod1 (myogenic differentiation 1): (delayed) WT + MO1-myod1 ZDB-PUB-101222-7
- myog (myogenin): (delayed) WT + MO1-myog ZDB-PUB-101222-7
- nphs1 (NPHS1 adhesion molecule, nephrin): (process quality) WT + MO1-nphs1 ZDB-PUB-090601-5
- pdlim7 (PDZ and LIM domain 7): (disrupted) WT + MO3-pdlim7 ZDB-PUB-091120-30; (disrupted) WT + MO4-pdlim7 ZDB-PUB-091120-30
- ppargc1a (peroxisome proliferator-activated receptor gamma, coactivator 1 alpha): (disrupted) WT + MO1-ppargc1a + MO2-ppargc1a ZDB-PUB-071118-40
- qkia (QKI, KH domain containing, RNA binding a): (process quality) qkia<t31954/t31954> ZDB-PUB-110429-22; (process quality) WT + MO1-qkia ZDB-PUB-110429-22
- shha (sonic hedgehog signaling molecule a): (delayed) shha<tbx392/tbx392> ZDB-PUB-101222-7; (disrupted) shha<tbx392/tbx392> ZDB-PUB-101222-7
- smad4a (SMAD family member 4a): (disrupted) WT + MO6-smad4a ZDB-PUB-160802-5
- smo (smoothened, frizzled class receptor): (disrupted) smo<b641/b641> ZDB-PUB-101222-7
- smyd2a (SET and MYND domain containing 2a): (disrupted) WT + MO2-smyd2a ZDB-PUB-120727-22; (disrupted) WT + MO1-smyd2a ZDB-PUB-120727-22
- tcf21 (transcription factor 21): (disrupted) WT + MO1-tcf21 ZDB-PUB-110316-30
- ttn.2 (titin, tandem duplicate 2): (disrupted) ttn.2<uw3/uw3> (AB) ZDB-PUB-091023-70

Further genes annotated to more specific terms (45):
- rnf2 (ring finger protein 2)
- sil1 (SIL1 nucleotide exchange factor)
- mah
- marcksa (myristoylated alanine-rich protein kinase C substrate a)
- dus
- atoh8 (atonal bHLH transcription factor 8)
- fapz
- nfixa (nuclear factor I/Xa)
- lnc.lemp (lncRNA encoded micropeptide)
- tm4sf5 (transmembrane 4 L six family member 5)
- gfra3 (GDNF family receptor alpha 3)
- popdc2 (popeye domain cAMP effector 2)
- dag1 (dystroglycan 1)
- artnb (artemin b)
- f11r.1 (F11 receptor, tandem duplicate 1)
- lamb1a (laminin subunit beta 1a)
- slp
- nup210 (nucleoporin 210)
- unm_tb222c
- dld (deltaD)
- unm_tm271b
- buf
- unm_te252
- myo18b (myosin XVIIIB)
- slw
- unm_tu254
- lamc1 (laminin subunit gamma 1)
- edn1 (endothelin 1)
- unm_tj254
- npas4l (neuronal PAS domain protein 4 like)
- washc4 (WASH complex subunit 4)
- sky
- si:ch211-185a18.2 (si:ch211-185a18.2)
- unm_tt254b
- ret (ret proto-oncogene receptor tyrosine kinase)
- fub
- sne
- hem
- selenon (selenoprotein N)
- cert1a (ceramide transporter 1a)
- unm_tg248c
- boc (BOC cell adhesion associated, oncogene regulated)
- tur
- pax3b (paired box 3b)
- mymk (myomaker, myoblast fusion factor)
